Organism: Caenorhabditis elegans
Source: WormEnrichr library GO Biological Process AutoRIF Predicted zscore
Set type: genes predicted for the term from their co-expression with genes already linked to it

Genes (200):
aakg-4, aat-5, abts-3, ace-2, acl-12, acs-17, acy-3, adah-1, ampd-1, atgp-1, azin-1, B0303.11, B0546.3, bam-2, bar-1, C14A4.12, C18B2.4, C18E9.9, C32F10.4, C34F6.10, C44H9.5, C45G7.13, C49A9.6, camt-1, catp-7,
ccch-1, cebp-1, ceh-18, cest-26, cex-2, cgt-1, ckr-2, clp-4, cpz-2, crim-1, cyp-33C7, cytb-5.2, deb-1, dlk-1, dmsr-1, dnbp-1, dur-1, egl-10, egl-44, egl-8, exc-5, F07H5.4, F07H5.5, F21D12.3, F22B7.1,
F26A3.4, F28C1.3, F32B5.6, F32B5.7, F35B12.10, F37A8.5, F40A3.1, F41C3.2, F41C3.8, F42G2.2, F46G10.2, F47B8.2, F54D1.6, F55A11.6, faxc-2, fbl-1, fbxa-24, fbxl-1, fbxl-4, gid-2, glt-4, gob-1, gpcp-1, gpd-2, gpd-3,
gpx-2, gst-15, hda-4, hir-1, hlh-11, hlh-30, ifbp-1, igeg-1, ipla-7, ist-1, jph-1, K02D10.1, K03A11.5, K05F1.6, K09E9.1, kcc-2, kgb-1, kin-2, kin-29, klf-1, klp-4, lec-3, let-756, lfe-2, lim-9,
lin-18, lin-59, lpin-1, lpr-2, M163.1, M60.4, mce-1, mef-2, mfsc-1, mmad-1, mrp-1, msa-1, ncr-1, ncs-2, ncx-2, nhr-1, nhr-107, nhr-120, nhr-126, nhr-130, nhr-14, nhr-144, nhr-3, nhr-42, nhr-45,
nhr-5, nhr-88, nhx-4, nkb-1, nrfl-1, pef-1, pes-7, pitp-1, plc-1, plc-2, pmk-3, ppm-2, ptr-8, pxl-1, R05G6.10, R07E3.1, R09B5.11, R11F4.1, R13H4.5, rskn-2, saeg-1, sek-1, sesn-1, sir-2.2, slc-5A12,
sma-10, sma-5, snf-3, sod-4, spv-1, srr-4, sta-2, sulp-7, sup-1, swt-1, syx-2, T01E8.1, T07E3.4, T07F12.4, T10C6.15, T12A7.2, T13H5.1, T27F6.8, tag-243, tax-6, tbc-14, tni-4, tom-1, tpa-1, tpra-1,
tps-1, tps-2, ttr-25, twk-7, twk-8, txt-19, unc-108, unc-36, unc-82, unc-83, unk-1, vhp-1, W07G4.5, Y15E3A.4, Y42G9A.3, Y43E12A.2, Y4C6B.3, Y54G2A.11, Y66D12A.24, Y70G10A.3, Y71G10AR.4, ZC190.4, ZK1290.5, ZK470.2, ztf-17

Gene list: mitochondrial DNA metabolic process (GO:0032042)
